recovery
Homo sapiens, Harmonizome dataset GeneRIF Biological Term Annotations

Set type: biological term
Association: gene-biological term associations from literature-supported statements describing functions of genes
Measurement: association by literature curation

Genes (286):
ACTN3, ADIPOQ, ADRB2, AFP, AGER, AGTR1, AKR1B1, AKT1, APOA1, APOB, APOE, APP, AQP2, AQP4, AR, ARSB, ASF1A, ATM, BAG3, BDKRB2, BDNF, BLM, BTRC, CASP9, CAV1,
CBX4, CBX8, CCL2, CCL5, CCNB1, CCNE1, CCR3, CCR5, CD163, CD28, CD34, CD4, CD63, CDH1, CDK1, CDKN2A, CFL1, CHEK1, CHIT1, CHRM2, CHRNA7, CLSPN, CNR1, COG2, COL1A1,
COMP, COMT, CRHR1, CRHR2, CRP, CSNK2A1, CTLA4, CTNNB1, CXCL12, CXCL8, CXCR4, CYBA, CYP2C8, CYP2J2, CYP3A5, DAZ1, DCLRE1C, DDB2, DELEC1, DNMT1, DPP4, DUSP2, EDN1, EDNRB, EGF,
ELN, ELP1, ENO2, EPO, ERCC6, EVI5, EXOC5, EZH2, F2R, F2RL1, F2RL2, FAAH, FAF1, FAS, FGF2, FKBP5, FLNA, FLT1, FLT3LG, FOXM1, FSTL1, FSTL3, G3BP1, G3BP2, GABRG1,
GATM, GCLC, GDF5, GDNF, GH1, GHRL, GIT1, GLRA1, GLRX2, GRK1, GRK7, GRM2, GSK3B, GTSE1, GUCA1A, GYG1, GZMB, H1-1, HGF, HLA-DPA1, HLA-DQB1, HMGB1, HRH1, HRH2, HRH3,
HSF1, HSP90AA1, HSPA1A, HSPA4, HSPB1, HSPB8, HTR3A, ID2, IER5, IFNG, IFNL3, IGF1, IGF2, IL10, IL13, IL15, IL17A, IL18, IL1B, IL33, IL33R, IL4, IL6, IL7R, ITGA2,
ITGA4, ITGAD, ITGAV, ITGB1, ITGB3, KCND2, KCND3, KCNE1, KCNE2, KCNE4, KCNH2, KCNIP2, KCNJ12, KCNMB2, KCNQ1, KDR, KIT, KL, LECT2, LEP, LEPR, LHCGR, LPL, LTA, LYN,
MAF1, MANF, MAP2K1, MAP2K2, MAPT, MBL2, MBNL1, MET, MICA, MMP13, MMP9, MOG, MPL, MT-ATP6, MT-ND6, MTOR, MUS81, MYBL2, NAMPT, NDUFA1, NDUFV1, NES, NEUROG2, NGB, NGF,
NGFR, NOL4L, NOS3, NR3C1, NSMCE2, NUCLEOLIN, OLIG2, OPA1, OPRM1, OR3A1, OXTR, P2RX1, P2RX2, PAPPA, PARP1, PAX2, PAX5, PAX6, PDCD1, PDLIM5, PF4, PGR, PHF21A, PHLPP1, PIM1,
PLAT, PLK1, POLK, PPARGC1A, PPM1D, PPM1G, PRC1, PRNP, PROZ, PTGDR2, PTGS2, PTPN11, PTPRZ1, RACK1, RAD17, RB1, RBMY1A1, RBP3, RELA, REST, RHOA, ROCK1, S100B, SCN4A, SCN4B,
SCN5A, SCO2, SERPINE1, SLC16A1, SLC16A4, SLC6A3, SLC8A1, SMURF2, SND1, SOX2, STAT5B, SULT2A1, TAC1, TANC1, TBC1D4, TCEA1, TERC, TF, TGFB1, TIMP1, TIMP3, TLR4, TNF, TNFRSF1A, TNFSF11,
TP53, TRPV1, TRPV4, USO1, USP17L9P, VASH1, VASP, VCAM1, VEGFA, WRN, ZHX2
